GO term: bounding membrane of organelle
Species: Homo sapiens
Database: Gene Ontology annotations
Description: The lipid bilayer that forms the outer-most layer of an organelle.
Identifier: GO:0098588
Parent terms: is a organelle membrane
Child terms with annotated genes: Golgi membrane (728); vacuolar membrane (527); endosome membrane (628); transport vesicle membrane (255); Golgi-associated vesicle membrane (59); coated vesicle membrane (205); endocytic vesicle membrane (208); secretory granule membrane (326); rough endoplasmic reticulum membrane (31); smooth endoplasmic reticulum membrane (10); platelet dense tubular network membrane (9); microbody membrane (64); organelle outer membrane (272); sarcoplasmic reticulum membrane (45); cis-Golgi network membrane (14); endoplasmic reticulum-Golgi intermediate compartment membrane (85); ciliary membrane (103); pigment granule membrane (24); endosomal intralumenal vesicle membrane (2); omegasome membrane (4)
Aspect: cellular component
Further genes annotated only to more specific terms: 2346
Evidence codes: IEA electronic annotation; ISS sequence or structural similarity

Genes annotated directly (1):
- SLC2A13 (solute carrier family 2 member 13): located in, ISS (part of brain); IEA

Genes annotated directly: located in, IEA (24):
- ATP6AP2 (ATPase H+ transporting accessory protein 2)
- RAB24 (RAB24, member RAS oncogene family)
- PIGR (polymeric immunoglobulin receptor)
- TMEM163 (transmembrane protein 163)
- SYT7 (synaptotagmin 7)
- COPG2 (coat protein complex I subunit gamma 2)
- VTI1A (vesicle transport through interaction with t-SNAREs 1A)
- SEC22B (SEC22 homolog B, vesicle trafficking protein)
- LAMP3 (lysosome associated membrane protein 3)
- TYRP1 (tyrosinase related protein 1)
- ATP8A1 (ATPase phospholipid transporting 8A1)
- RAP2A (RAP2A, member of RAS oncogene family)
- VAMP4 (vesicle associated membrane protein 4)
- PRKN (parkin RBR E3 ubiquitin protein ligase)
- RAB44 (RAB44, member RAS oncogene family)
- ATP6AP1 (ATPase H+ transporting accessory protein 1)
- APPL2 (adaptor protein, phosphotyrosine interacting with PH domain and leucine zipper 2)
- LAMTOR3 (late endosomal/lysosomal adaptor, MAPK and MTOR activator 3)
- VPS16 (VPS16 core subunit of CORVET and HOPS complexes)
- RAP2B (RAP2B, member of RAS oncogene family)
- CRACR2A (calcium release activated channel regulator 2A)
- RAP2C (RAP2C, member of RAS oncogene family)
- ATP6AP1L (ATPase H+ transporting accessory protein 1 like (pseudogene))
- WNT3 (Wnt family member 3)
